GO term: regulation of dendritic spine morphogenesis
Species: Gallus gallus
Database: Gene Ontology annotations
Description: Any process that modulates the rate, frequency, or extent of dendritic spine morphogenesis, the process in which the anatomical structures of a dendritic spine are generated and organized. A dendritic spine is a protrusion from a dendrite and a specialized subcellular compartment involved in synaptic transmission.
Identifier: GO:0061001
Parent terms: is a regulation of neuron projection development; is a regulation of anatomical structure morphogenesis; is a regulation of postsynapse organization
Regulates: regulates dendritic spine morphogenesis
Child terms with annotated genes: negative regulation of dendritic spine morphogenesis (1); positive regulation of dendritic spine morphogenesis (5)
Aspect: biological process
Evidence codes: IBA biological aspect of ancestor; IEA electronic annotation

Genes annotated directly (4):
- EPHA4 (EPH receptor A4): involved in, IEA
- LRRK2 (leucine rich repeat kinase 2): involved in, IEA
- PPFIA2 (PTPRF interacting protein alpha 2): involved in, IEA
- SRCIN1 (SRC kinase signaling inhibitor 1): involved in, IBA; IEA

Genes annotated directly: involved in, IBA (4):
ARHGAP44, LZTS3, SIPA1L1, ARHGAP33

Further genes annotated to more specific terms (6):
- CAPRIN2 (caprin family member 2)
- CUX2 (cut like homeobox 2)
- DBN1 (drebrin 1)
- NGEF (neuronal guanine nucleotide exchange factor)
- PAFAH1B1 (platelet activating factor acetylhydrolase 1b regulatory subunit 1)
- RELN (reelin)
